STAT5A (signal transducer and activator of transcription 5A)
Homo sapiens, ChEA3 tissue library, prostate

Content: genes co-expressed with the factor in samples of this tissue

Co-expressed genes (300):
ETV6, ITGAM, LAYN, EVA1C, SMAD3, CX3CL1, RARRES1, CTDSP2, MMP7, CLIC6, MYO5B, STAT6, VWA5A, TRAF1, GAREM1, CCL2, ZHX2, KSR1, TRAF3IP2, BIRC3, CEACAM1, NPR2, SIK3, APOL3, TACSTD2,
NLRC5, PDE4B, SNX9, BACH2, HIVEP2, FGFR2, BACE2, PLEKHA4, NXF1, WFDC2, DENND2B, CRYAB, IL7, PSTPIP2, PML, UBD, RGCC, ROR2, STAT5B, SUSD6, SAT1, APOL1, SYNJ2, CFB, NFKB1,
CRTC3, C3, AOC3, ADAMTS9, IL4R, TEAD3, HLA-E, ETS2, TNFAIP3, EPAS1, MTUS1, FGFR1, NAV2, IRF2, IL15RA, INSR, A4GALT, LMO7, MYZAP, ELF1, LCN2, NEURL3, KAT8, TMOD1, EGR4,
RBPMS, HSPB8, FOXO1, SMAD7, NR1D1, SH3BP4, STOM, SLC12A4, PHF11, LCAT, CD40, ARRDC2, PRKD2, HLA-DRB1, XYLT1, STX4, EBF4, PLAAT4, C1S, CYLD, GADD45B, GEM, ANKRD36C, MFGE8, TGFB1I1,
SLC25A28, WNT5B, KLF4, FHL2, ZSWIM6, LARGE1, BATF, NFKBIA, CCDC146, MEIS3, NFIL3, ZBTB7C, FBXO32, AMPD3, EGR1, NTN4, ITGA7, FBLN1, BHLHE40, C3orf52, IRAK2, TEP1, NXPE2, APOL2, CFTR,
VNN1, SLC8B1, PSMB10, IL2RG, TGIF1, ARHGAP23, ARHGEF40, FXYD6, TAPBPL, IL34, TPCN1, ADAM33, NDRG2, STING1, KRT15, KRT12, ZSWIM4, A2M, MAML2, SLC26A4, RIN3, SLC34A2, VANGL2, ARMCX1, TBC1D10A,
HDAC5, FAIM2, RAET1L, N4BP1, IFFO1, SESTD1, ELF3, SOCS3, C1R, TNFSF12, ZFP36L1, FES, TRIM8, ZNF423, SVIL, DES, CALCOCO1, SGPP2, CEACAM6, AKAP13, BCL2, HMOX1, VGLL1, AUTS2, KPNA7,
CES1, GABRE, CASP4, ZNF516, SERPINF1, EYA2, LGALS3, ITPRIP, SLC5A8, MYH11, MACC1, CDC50B, PPP1R12C, NPAS2, PITPNC1, CAPN8, DUOX1, SLC16A5, ADAD1P2, ETV7, BCL3, HEPH, PHF1, CYP7B1, MVP,
TPM4, KRTAP3-1, ITGB8, PCDHGC3, RNF213, FBXL7, CCDC69, HAPLN3, LHFPL2, KCTD10, TULP2, ADCY5, CXCL17, TNFRSF21, RASGRP2, DLL4, PPP1R15A, PTGS2, SERPINB4, CXCL16, CEACAM5, SMURF1, ACVR1, SMTN, NCOA7,
FOSL2, CCL7, GLIS3, MUC20, YBX3, KIAA1217, FOS, ISLR, PLAGL1, PRDM11, MT1G, JUN, ZDHHC1, MAP3K8, CLCF1, CAMK1G, GPRC5A, CTNND1, SH3PXD2B, HIVEP1, RP11-640B6.1, NGFR, ATP5MFP6, TRIP10, GRAMD2B,
NLRP1, LRRC4, PARP6, FOXQ1, KRT23, SPRY2, SNX33, CHD7, ARID3B, ADCY4, JAM3, ADGRF1, LITAF, GSN, CBX7, B3GNT3, ABTB2, ARHGEF25, ZSCAN18, SERPING1, PIK3IP1, B3GNT7, IFNGR2, STAT3, MXD1,
EMP1, ZBTB4, TAGLN, FHL1, C7, SOD2, HLA-B, LATS2, IST1, LGI4, TIMP1, GRB7, OPTN, ARHGAP26, RGS17P1, RP11-8H2.1, EVX2, IFNGR1, POU6F1, PISD, SRF, ITGA2, PDLIM4, MUC4, CYTH1
